CRLF3
Homo sapiens, miEAA, NPInter mature

microRNAs (6):
hsa-miR-1827, hsa-miR-30b-3p, hsa-miR-340-3p, hsa-miR-4257, hsa-miR-603, hsa-miR-940
